Cell type: Epiblast cell, Embryo
Species: Homo sapiens
Database: CellMarker 2.0
Cell Ontology: CL:0000352
Papers: Single-Cell RNA-Seq Reveals Lineage and X Chromosome Dynamics in Human Preimplantation Embryos. Cell 2016 (PMID 27062923) | Deconvolution of single-cell multi-omics layers reveals regulatory heterogeneity. Nature communications 2019 (PMID 30692544) | Reconstituting the transcriptome and DNA methylome landscapes of human implantation. Nature 2019 (PMID 31435013) | A developmental landscape of 3D-cultured human pre-gastrulation embryos. Nature 2019 (PMID 31830756) | Blastocyst-like structures generated from human pluripotent stem cells. Nature 2021 (PMID 33731924)
Tissue: Embryo
Condition: normal

Marker genes (96):
- AARS2 (alanyl-tRNA synthetase 2, mitochondrial): single-cell sequencing (PMID 27062923)
- ABHD12B (abhydrolase domain containing 12B): single-cell sequencing (PMID 27062923)
- ACE (angiotensin I converting enzyme): single-cell sequencing (PMID 27062923)
- ANKRD45 (ankyrin repeat domain 45): single-cell sequencing (PMID 27062923)
- APOBEC3C (apolipoprotein B mRNA editing enzyme catalytic subunit 3C): single-cell sequencing (PMID 27062923)
- APOBEC3D (apolipoprotein B mRNA editing enzyme catalytic subunit 3D): single-cell sequencing (PMID 27062923)
- ARGFX (arginine-fifty homeobox): single-cell sequencing (PMID 27062923)
- ASH2L (ASH2 like, histone lysine methyltransferase complex subunit): single-cell sequencing (PMID 27062923)
- ATP8B2 (ATPase phospholipid transporting 8B2): single-cell sequencing (PMID 27062923)
- BCOR (BCL6 corepressor): single-cell sequencing (PMID 27062923)
- BTLA (B and T lymphocyte associated): single-cell sequencing (PMID 27062923)
- CAMKV (CaM kinase like vesicle associated): single-cell sequencing (PMID 27062923)
- CAPG (capping actin protein, gelsolin like): single-cell sequencing (PMID 27062923)
- CASP8 (caspase 8): single-cell sequencing (PMID 27062923)
- CBFA2T2 (CBFA2/RUNX1 partner transcriptional co-repressor 2): single-cell sequencing (PMID 27062923)
- CCDC80 (coiled-coil domain containing 80): single-cell sequencing (PMID 27062923)
- CDHR1 (cadherin related family member 1): single-cell sequencing (PMID 27062923)
- CFLAR (CASP8 and FADD like apoptosis regulator): single-cell sequencing (PMID 27062923)
- CHST2 (carbohydrate sulfotransferase 2): single-cell sequencing (PMID 27062923)
- CPT1A (carnitine palmitoyltransferase 1A): single-cell sequencing (PMID 27062923)
- CREBL2 (cAMP responsive element binding protein like 2): single-cell sequencing (PMID 27062923)
- CRIPTO (cripto, EGF-CFC family member): single-cell sequencing (PMID 27062923)
- CRIPTO3 (cripto, EGF-CFC family member 3): single-cell sequencing (PMID 27062923)
- CXCL12 (C-X-C motif chemokine ligand 12): single-cell sequencing (PMID 27062923)
- DND1 (DND microRNA-mediated repression inhibitor 1): single-cell sequencing (PMID 27062923)
- DOCK6 (dedicator of cytokinesis 6): single-cell sequencing (PMID 27062923)
- DPPA2 (developmental pluripotency associated 2): single-cell sequencing (PMID 27062923)
- DPPA4 (developmental pluripotency associated 4): single-cell sequencing (PMID 27062923)
- DPPA5 (developmental pluripotency associated 5): single-cell sequencing (PMID 27062923)
- ESRG (embryonic stem cell related): single-cell sequencing (PMID 27062923)
- ETV1 (ETS variant transcription factor 1): single-cell sequencing (PMID 27062923)
- ETV4 (ETS variant transcription factor 4): single-cell sequencing (PMID 27062923)
- FAM124A (family with sequence similarity 124 member A): single-cell sequencing (PMID 27062923)
- FAM234A (family with sequence similarity 234 member A): reported as ITFG3; single-cell sequencing (PMID 27062923)
- FBP1 (fructose-bisphosphatase 1): single-cell sequencing (PMID 27062923)
- FGF4 (fibroblast growth factor 4): experiment (PMID 33731924); single-cell sequencing (PMID 27062923)
- GDF3 (growth differentiation factor 3): single-cell sequencing (PMID 27062923)
- GGT1 (gamma-glutamyltransferase 1): single-cell sequencing (PMID 27062923)
- GK (glycerol kinase): single-cell sequencing (PMID 27062923)
- GPRC5C (G protein-coupled receptor class C group 5 member C): single-cell sequencing (PMID 27062923)
- GUCA1A (guanylate cyclase activator 1A): single-cell sequencing (PMID 27062923)
- HESX1 (HESX homeobox 1): experiment (PMID 31830756)
- HEY2 (hes related family bHLH transcription factor with YRPW motif 2): single-cell sequencing (PMID 27062923)
- IFITM1 (interferon induced transmembrane protein 1): single-cell sequencing (PMID 27062923)
- IGSF1 (immunoglobulin superfamily member 1): single-cell sequencing (PMID 27062923)
- IL23A (interleukin 23 subunit alpha): single-cell sequencing (PMID 27062923)
- KLF17 (KLF transcription factor 17): experiment (PMID 33731924); single-cell sequencing (PMID 27062923)
- LAPTM4B (lysosomal protein transmembrane 4 beta): single-cell sequencing (PMID 27062923)
- LDLRAP1 (low density lipoprotein receptor adaptor protein 1): single-cell sequencing (PMID 27062923)
- LIM2 (lens intrinsic membrane protein 2): single-cell sequencing (PMID 27062923)
- LRP4 (LDL receptor related protein 4): single-cell sequencing (PMID 27062923)
- MAN1C1 (mannosidase alpha class 1C member 1): single-cell sequencing (PMID 27062923)
- MAP4K1 (mitogen-activated protein kinase kinase kinase kinase 1): single-cell sequencing (PMID 27062923)
- MT1X (metallothionein 1X): single-cell sequencing (PMID 27062923)
- MUC4 (mucin 4, cell surface associated): single-cell sequencing (PMID 27062923)
- NANOG (Nanog homeobox): experiment (PMID 30692544, 33731924); single-cell sequencing (PMID 27062923)
- NGEF (neuronal guanine nucleotide exchange factor): single-cell sequencing (PMID 27062923)
- NLRP9 (NLR family pyrin domain containing 9): single-cell sequencing (PMID 27062923)
- NODAL (nodal growth differentiation factor): experiment (PMID 33731924); single-cell sequencing (PMID 27062923)
- NRBP2 (nuclear receptor binding protein 2): single-cell sequencing (PMID 27062923)
- PBX3 (PBX homeobox 3): single-cell sequencing (PMID 27062923)
- PIM2 (Pim-2 proto-oncogene, serine/threonine kinase): single-cell sequencing (PMID 27062923)
- PITPNM2 (phosphatidylinositol transfer protein membrane associated 2): single-cell sequencing (PMID 27062923)
- PLA2G4F (phospholipase A2 group IVF): single-cell sequencing (PMID 27062923)
- POU5F1 (POU class 5 homeobox 1): experiment (PMID 33731924); single-cell sequencing (PMID 27062923)
- PRDM14 (PR/SET domain 14): experiment (PMID 33731924); single-cell sequencing (PMID 27062923)
- PRUNE2 (prune homolog 2 with BCH domain): single-cell sequencing (PMID 27062923)
- PSORS1C2 (psoriasis susceptibility 1 candidate 2): single-cell sequencing (PMID 27062923)
- RASD1 (ras related dexamethasone induced 1): single-cell sequencing (PMID 27062923)
- RRAD (RRAD, Ras related glycolysis inhibitor and calcium channel regulator): single-cell sequencing (PMID 27062923)
- SAT1 (spermidine/spermine N1-acetyltransferase 1): single-cell sequencing (PMID 27062923)
- SERINC5 (serine incorporator 5): single-cell sequencing (PMID 27062923)
- SERPINB6 (serpin family B member 6): single-cell sequencing (PMID 27062923)
- SH3PXD2A (SH3 and PX domains 2A): single-cell sequencing (PMID 27062923)
- SHPK (sedoheptulokinase): single-cell sequencing (PMID 27062923)
- SLC16A9 (solute carrier family 16 member 9): single-cell sequencing (PMID 27062923)
- SLC25A12 (solute carrier family 25 member 12): single-cell sequencing (PMID 27062923)
- SOX2 (SRY-box transcription factor 2): experiment (PMID 31435013, 33731924); single-cell sequencing (PMID 27062923)
- ST6GALNAC3 (ST6 N-acetylgalactosaminide alpha-2,6-sialyltransferase 3): single-cell sequencing (PMID 27062923)
- SUSD2 (sushi domain containing 2): single-cell sequencing (PMID 27062923)
- TBC1D16 (TBC1 domain family member 16): single-cell sequencing (PMID 27062923)
- TENT5B (terminal nucleotidyltransferase 5B): reported as FAM46B; single-cell sequencing (PMID 27062923)
- TNFRSF8 (TNF receptor superfamily member 8): single-cell sequencing (PMID 27062923)
- TRIM56 (tripartite motif containing 56): single-cell sequencing (PMID 27062923)
- UBTD1 (ubiquitin domain containing 1): single-cell sequencing (PMID 27062923)
- UNC5B (unc-5 netrin receptor B): single-cell sequencing (PMID 27062923)
- UPP1 (uridine phosphorylase 1): single-cell sequencing (PMID 27062923)
- USP28 (ubiquitin specific peptidase 28): single-cell sequencing (PMID 27062923)
- UTF1 (undifferentiated embryonic cell transcription factor 1): single-cell sequencing (PMID 27062923)
- VASH2 (vasohibin 2): single-cell sequencing (PMID 27062923)
- VENTX (VENT homeobox): single-cell sequencing (PMID 27062923)
- VSNL1 (visinin like 1): single-cell sequencing (PMID 27062923)
- WNT3 (Wnt family member 3): single-cell sequencing (PMID 27062923)
- ZIC3 (Zic family zinc finger 3): single-cell sequencing (PMID 27062923)
- ZSCAN10 (zinc finger and SCAN domain containing 10): single-cell sequencing (PMID 27062923)
- ZYG11A (zyg-11 family member A, cell cycle regulator): single-cell sequencing (PMID 27062923)
